Organism: Homo sapiens
Source: Harmonizome dataset HMDB Metabolites of Enzymes
Set type: metabolite
Association: protein-metabolite associations by manual literature curation
Measurement: association by literature curation

Genes (34):
APOA1 APOA4 APOA5 APOB APOC3 APOE CD36 CEL CES1 CETP CPT1A CPT1B CPT2 DGAT1 DGAT2 LIPA LIPC LIPE LIPF LIPG LPL MGLL MOGAT1 MOGAT2 MOGAT3
MTTP P4HB PLB1 PNLIP PNLIPRP1 PNLIPRP2 PNPLA3 PNPLA4 SLC27A1

Gene list: TG(24:1(15Z)/20:4(5Z,8Z,11Z,14Z)/22:4(7Z,10Z,13Z,16Z))
Link: http://www.hmdb.ca/metabolites/HMDB52228
